Organism: Rattus norvegicus
Source: Alliance of Genome Resources disease annotations
Evidence codes: IEA electronic annotation

Associated genes (6):
- Cav1 (caveolin 1): implicated via orthology, IEA based on CAV1 (Hsa)
- Pparg (peroxisome proliferator-activated receptor gamma): implicated via orthology, IEA based on Pparg (Mmu)
- Plaat3 (phospholipase A and acyltransferase 3): implicated via orthology, IEA based on PLAAT3 (Hsa)
- Lmna (lamin A/C): implicated via orthology, IEA based on LMNA (Hsa), Lmna (Mmu)
- Zmpste24 (zinc metallopeptidase STE24): implicated via orthology, IEA based on Zmpste24 (Mmu)
- Adra2a (adrenoceptor alpha 2A): implicated via orthology, IEA based on ADRA2A (Hsa)

Further genes annotated to more specific terms (6):
Lmnb2, Lmnb1, Cidec, Notch3, Lipe, Plin1

Disease: familial partial lipodystrophy
A partial lipodystrophy characterized by abnormal subcutaneous adipose tissue distribution beginning in late childhood or early adult life.
Identifier: DOID:0050440
Synonyms: familial partial lipodystrophies; Koberling Dunnigan Syndrome; reverse partial lipodystrophies; reverse partial lipodystrophy
Parent terms: is a partial lipodystrophy
Child terms with annotated genes: familial partial lipodystrophy type 2 (3); familial partial lipodystrophy type 5 (1); familial partial lipodystrophy type 3 (1); familial partial lipodystrophy type 4 (1); familial partial lipodystrophy type 6 (1); familial partial lipodystrophy type 1 (1)
